Transcription factor: GATA6 (GATA binding protein 6)
Species: Homo sapiens
Database: DoRothEA
Confidence scale: A (highest, curated) to E (lowest, predicted from motifs or co-expression)

Confidence C, positive mode of regulation (53):
ABCC5, APOA1, ARHGAP42, ATE1, ATP2B1, BARX2, BCAR3, BCAS3, BHLHE40, BMPR1B, CEP128, CLIC5, CUX1, CYP17A1, DLC1, DPYSL2, FILIP1L, FLNB, GALNT2, KRT18, KRT8, LMCD1, MEF2C, MICAL2, MID1,
MYLK, NR5A2, PCSK5, PDE4D, PHLDB2, PKDCC, PKIB, PLCB4, PLEKHA7, PRDM16, PTK2B, RBM47, RGS3, SEMA6A, SEPTIN9, SH3KBP1, SH3RF2, SIPA1L2, SLC15A2, SOX6, SPTB, STARD13, SVIL, SYNE1, SYNE2,
TBC1D1, TMSB4X, ZFP36L1
